Organism: Mus musculus
Source: miEAA, miRTarBase mature

microRNAs (12):
- mmu-miR-106a-5p
- mmu-miR-106b-5p
- mmu-miR-124-3p
- mmu-miR-17-5p
- mmu-miR-20a-5p
- mmu-miR-20b-5p
- mmu-miR-290a-5p
- mmu-miR-291b-3p
- mmu-miR-292a-5p
- mmu-miR-3095-5p
- mmu-miR-466q
- mmu-miR-93-5p

microRNA set: Neurl1b
